# troponin C binding

Organism: Rattus norvegicus
Source: Gene Ontology annotations
Aspect: molecular function
Evidence codes: IBA biological aspect of ancestor; IEA electronic annotation; ISO sequence orthology; ISS sequence or structural similarity

Binding to troponin C, the calcium-binding subunit of the troponin complex.

Genes annotated directly (5):
- Tnni3 (troponin I3, cardiac type): enables, IBA; IEA; ISO
- Tnnt3 (troponin T3, fast skeletal type): enables, IBA; ISO
- Tnni1 (troponin I1, slow skeletal type): enables, IBA
- Tnni2 (troponin I2, fast skeletal type): enables, IBA
- Tnnt2 (troponin T2, cardiac type): enables, ISS; IBA; ISO

Identifier: GO:0030172
Parent terms: is a cytoskeletal protein binding
